# HHEX (hematopoietically expressed homeobox)

Organism: Homo sapiens
Source: ChEA3 tissue library, brain
Content: genes co-expressed with the factor in samples of this tissue

Co-expressed genes (300):
ECSCR, EFEMP1, CDH5, CLEC14A, CCL14, SRGN, PECAM1, APOL3, BMP6, IFI27, CD93, CCN2, OASL, MPZL2, TGFBR2, ENG, ROBO4, GATA2, TXNDC5, THBD, EPSTI1, CARD16, THBS1, ITPR3, GNGT2,
EDN1, FLI1, TIE1, ACVRL1, AFAP1L1, CTSZ, MRNIP, CRIM1, CDKN2A, CAVIN2, PEAR1, TMEM82, TGM2, TNFSF18, ITM2A, CCN1, CAVIN1, SH3TC1, MCAM, PVR, CASP12, MYCT1, VWF, MYOF, HCLS1,
SQOR, ADGRG6, MYH9, CD34, FAM43A, MSN, EGFL7, TAP2, ANKRD1, EPAS1, COL8A1, ITGA5, ERG, ADAM15, BST2, KDR, ABI3, GIMAP6, GIPC3, ACSL5, ESM1, OAS2, GJD3, BCL6B, PIEZO1,
APLN, QSOX1, SERPINE1, GRAP, HCG4P7, SAMHD1, ANGPTL4, ARHGDIB, ECE1, CLIC4, IL4R, KLF2, PLXND1, SLCO2A1, AC000078.5, SOX18, GRAPL, IFI16, FLNB, CD109, CCRL2, ESAM, LY6E, KRT7, IGSF23,
STING1, ADGRF5, TNFRSF12A, CD59, LAMP1, SEMA3F, IFI44, FOXL2, PDGFB, RP11-481H12.1, SLC16A3, IGFBP7, CAV2, MT1L, MMRN2, CAV1, ELK3, PALM2AKAP2, OAS3, NTN4, CSF2RB, MYO1C, TDRD10, TLN1, ITGB1,
NEK7, IFIT3, CASP1, TINAGL1, RASAL3, PLP2, PARP12, TAGLN2, PGF, EHD4, CD9, HLA-C, TM4SF1, CSRNP1, PTGER4, NNMT, SGK1, FBLIM1, XXBAC-BPG246D15.9, PARP10, TLR4, GIMAP4, GBP1, FKBP1A, EHBP1L1,
TRAM2, TRPV2, ACTN4, MBNL1, HLA-B, ISG15, SQSTM1, BMX, NIBAN2, ANPEP, LASP1, GRN, PAPSS2, SECTM1, IFIH1, WDR1, ICAM1, SLC29A1, PFN1, ATP8B1, INHBA, TJP2, IL15RA, ACTN1, B2M,
HEXB, ALCAM, DUSP5, MYL2, RHOC, HLA-H, TRIM25, SLFN11, TXNRD1, GNG12, KLF6, CETP, HERC5, PRKCH, ISY1-RAB43, CST6, S100A16, DDX60, RP11-53M11.5, CD274, HSPG2, A4GALT, SHC1, FURIN, AL589743.1,
RRBP1, PHLDA2, PFKP, RSAD2, EHD2, MT1E, NID1, CDSN, ETS1, ARPC1B, PTX3, CASP4, RRAS, HHIP, HLA-E, RTL3, RP3-341D10.1, TSSK5P, TICAM1, CTSA, GADD45B, TGFB1, EIF4G1, ERAP2, P4HB,
CXCL1, SDC4, ARHGEF28, LAMP3, NUTM2E, PKN1, GIMAP8, ZYX, GBP2, NFE2L3, SLC17A9, LRRC59, CDC42EP1, FOXL1, FZD6, UNC93B1, MT2A, FOXC2, IRAK1, CMPK2, FZD4, MX1, HLA-A, CPA3, HELZ2,
SLC4A2, CALR, PHETA2, STX11, RPS6KA4, PERM1, AHNAK, NHERF2, BATF, CAPN2, RP11-350J20.9, NR0B1, P2RY2, TOR4A, DYSF, DKK1, SOX17, FAM90A23, STAT1, COPZ2, C19orf38, FOSL2, HTR1B, HMOX1, ITGB3,
LTBP2, TBX18, GIPC1, ELF4, PSG9, ARHGAP29, RASIP1, LRP10, SPI1, PLSCR4, LGALS1, GANAB, SBNO2, ARHGDIA, TPM4, PDCD1LG2, OSMR, CAPN11, LAMB1, FGF16, FGD5, PKM, C3AR1, FES, TRAM1
